Organism: Homo sapiens
Source: LncTarD

Positively regulated targets (3):
- EIF6 (eukaryotic translation initiation factor 6): Hepatocellular carcinoma, ceRNA(miR-588), PI3K/AKT/mTOR signaling pathway(+); PMID 32860321
- MAPK1 (mitogen-activated protein kinase 1): Skin squamous cell carcinoma, cell growth(+); PMID 27049681
- MAPK3 (mitogen-activated protein kinase 3): Skin squamous cell carcinoma, cell growth(+); PMID 27049681

Negatively regulated targets (3):
- miR-4701-5p: Rheumatoid arthritis, sponge, cell proliferation(+);cell migration(+);cell invasion(+); PMID 31791845
- DUSP6 (dual specificity phosphatase 6): Skin squamous cell carcinoma, cell growth(+); PMID 27049681
- MIR573 (microRNA 573): Skin squamous cell carcinoma, sponge, cell proliferation(+);cell migration(+);cell invasion(+);; PMID 34905724

Regulator (lncRNA or gene): PICSAR (P38 inhibited cutaneous squamous cell carcinoma associated lincRNA)
